Organism: Xenopus laevis
Source: Gene Ontology annotations
Aspect: cellular component
Evidence codes: IEA electronic annotation; ISS sequence or structural similarity; TAS traceable author statement

Genes annotated directly (2):
- cav1.L (caveolin 1 L homeolog): is active in, TAS PMID:33020520 | located in, IEA
- cavin4.S (caveolae associated protein 4 S homeolog): located in, ISS; IEA

Genes annotated directly: located in, IEA (31):
cavin1.L, htr2a.S, XB5922676.S, plpp1.L, scarb1.L, fxyd1.L, cav1.S, lipe.S, XB5932841.S, cavin1.S, entpd1.S, adcy8.S, nos3.L, adra1b.S, cav2.S, pacsin2.S, htr2a.L, scarb1.S, cav3.L, lipe.L, cav3.2.L, cav3.2.S, entpd1.L, fxyd1.S, cavin2.S,
XB5932841.L, adra1a.S, cav2.L, adra1a.L, cavin2.L, adcy8.L

GO term: caveola
A membrane raft that forms small pit, depression, or invagination that communicates with the outside of a cell and extends inward, indenting the cytoplasm and the cell membrane. Examples include flask-shaped invaginations of the plasma membrane in adipocytes associated with caveolin proteins, and minute pits or incuppings of the cell membrane formed during pinocytosis. Caveolae may be pinched off to form free vesicles within the cytoplasm.
Identifier: GO:0005901
Synonyms: caveolae
Parent terms: is a plasma membrane raft
